# HSFA2 (AT2G26150)

Organism: Arabidopsis thaliana
Source: AGRIS AtRegNet

Confirmed direct targets, PMID 25533953 (2):
- REV (Homeobox-leucine zipper family protein / lipid-binding START domain-containing protein)
- MYB46 (myb domain protein 46)
